Compound: ML246 Analog
Species: Homo sapiens
Database: Probes & Drugs

Targets (8):
- ALDH1A1 (aldehyde dehydrogenase 1 family member A1): biochemical pActivity 4.5
- HTT (huntingtin): biochemical pActivity 4.5
- KMT2A (lysine methyltransferase 2A): biochemical pActivity 4.9
- LMNA (lamin A/C): biochemical pActivity 4.45
- MEN1 (menin 1): biochemical pActivity 4.9
- NPSR1 (neuropeptide S receptor 1): biochemical pActivity 4.9
- PTBP1 (polypyrimidine tract binding protein 1): biochemical pActivity 4.97
- RORC (RAR related orphan receptor C): biochemical pActivity 4.45
